Podocyte Kidney Human
Homo sapiens, Enrichr library CellMarker 2024

Set type: marker genes of a cell type
Resource: http://bio-bigdata.hrbmu.edu.cn/CellMarker/

Genes (10):
PCOLCE2, NPHS1, TCF21, PODXL, WT1, VEGFA, OLFM3, MAFB, ROBO2, NPHS2
